Sminthopsis youngsoni: curated Gene Ontology annotations
Source: UniProt-GOA
Evidence codes: ISS sequence or structural similarity

mitochondrial inner membrane (cellular component, GO:0005743)
- MT-CYB (Cytochrome b): located in, ISS
